# Diastema

Organism: Rattus norvegicus
Source: Rat Genome Database disease ontology annotations
Evidence codes: ISO sequence orthology

An abnormal opening or fissure between two adjacent teeth.

Genes annotated directly (4):
- Rps6ka3 (ribosomal protein S6 kinase A3): ISO from ClinVar PMID:25741868
- Tyr (tyrosinase): ISO from ClinVar
- Mrtfb (myocardin related transcription factor B): ISO from ClinVar PMID:37013900
- Dpagt1 (dolichyl-phosphate N-acetylglucosaminephosphotransferase 1): ISO from ClinVar PMID:22742743

Identifier: DOID:9004595
Synonyms: Diastemas; Diastemata
Parent terms: is a Tooth Abnormalities
